Kringle
Homo sapiens, Enrichr library InterPro Domains 2019

Set type: genes whose proteins contain a domain or belong to a family
Resource: https://www.ebi.ac.uk/interpro/

Genes (18):
HGF MST1 F2 PLAU KREMEN1 HABP2 LPA HGFAC ROR2 PRSS12 PLG F12 PLAT LPAL2 PIK3IP1 ROR1 MST1L KREMEN2
